mesenchymal cell fate commitment
Gallus gallus, Gene Ontology annotations

The process in which a cell becomes committed to become a mesenchymal cell.

Identifier: GO:0014030
Parent terms: is a cell fate commitment; part of mesenchymal cell differentiation
Aspect: biological process
Evidence codes: IEA electronic annotation

Genes annotated directly (1):
- CHRD (chordin): involved in, IEA
